Transcription factor: KDM4C (lysine demethylase 4C)
Species: Homo sapiens
Database: TransmiR v3, ChIP-seq

Level 1: binding at a predicted promoter (215):
hsa-let-7i hsa-mir-101-1 hsa-mir-10395 hsa-mir-10396a hsa-mir-10396b hsa-mir-10397 hsa-mir-10399 hsa-mir-10400 hsa-mir-10522 hsa-mir-10523 hsa-mir-1179 hsa-mir-1180 hsa-mir-12114 hsa-mir-12119 hsa-mir-12130 hsa-mir-12132 hsa-mir-12133 hsa-mir-12135 hsa-mir-12136 hsa-mir-1225 hsa-mir-1229 hsa-mir-1231 hsa-mir-1255b-2 hsa-mir-1271 hsa-mir-1288
hsa-mir-1289-1 hsa-mir-129-2 hsa-mir-1294 hsa-mir-1296 hsa-mir-1302-10 hsa-mir-1302-2 hsa-mir-1302-3 hsa-mir-1302-9 hsa-mir-140 hsa-mir-146b hsa-mir-1538 hsa-mir-17 hsa-mir-1843 hsa-mir-188 hsa-mir-18a hsa-mir-190a hsa-mir-193b hsa-mir-197 hsa-mir-19a hsa-mir-19b-1 hsa-mir-20a hsa-mir-2116 hsa-mir-2277 hsa-mir-28 hsa-mir-3064
hsa-mir-30c-1 hsa-mir-30e hsa-mir-31 hsa-mir-3126 hsa-mir-3134 hsa-mir-3138 hsa-mir-3143 hsa-mir-3161 hsa-mir-3166 hsa-mir-3174 hsa-mir-3180-1 hsa-mir-3180-2 hsa-mir-3180-3 hsa-mir-3180-4 hsa-mir-3180-5 hsa-mir-3183 hsa-mir-3195 hsa-mir-3198-2 hsa-mir-3605 hsa-mir-3610 hsa-mir-3615 hsa-mir-362 hsa-mir-3648-2 hsa-mir-3650 hsa-mir-365a
hsa-mir-3661 hsa-mir-3664 hsa-mir-3671 hsa-mir-3678 hsa-mir-3679 hsa-mir-3680-2 hsa-mir-3684 hsa-mir-378a hsa-mir-3909 hsa-mir-3913-1 hsa-mir-3913-2 hsa-mir-3915 hsa-mir-3917 hsa-mir-3922 hsa-mir-3927 hsa-mir-3939 hsa-mir-3975 hsa-mir-4285 hsa-mir-4292 hsa-mir-4304 hsa-mir-4322 hsa-mir-4329 hsa-mir-4429 hsa-mir-4442 hsa-mir-4473
hsa-mir-4474 hsa-mir-4480 hsa-mir-4486 hsa-mir-4508 hsa-mir-4511 hsa-mir-4515 hsa-mir-4522 hsa-mir-4657 hsa-mir-4660 hsa-mir-4672 hsa-mir-4673 hsa-mir-4674 hsa-mir-4677 hsa-mir-4680 hsa-mir-4688 hsa-mir-4697 hsa-mir-4698 hsa-mir-4721 hsa-mir-4728 hsa-mir-4746 hsa-mir-4747 hsa-mir-4765 hsa-mir-4774 hsa-mir-4775 hsa-mir-4779
hsa-mir-4781 hsa-mir-4784 hsa-mir-4785 hsa-mir-4794 hsa-mir-4797 hsa-mir-4804 hsa-mir-5002 hsa-mir-500a hsa-mir-500b hsa-mir-501 hsa-mir-502 hsa-mir-5047 hsa-mir-5188 hsa-mir-5191 hsa-mir-532 hsa-mir-548ak hsa-mir-548al hsa-mir-548au hsa-mir-548c hsa-mir-548f-3 hsa-mir-548f-5 hsa-mir-548n hsa-mir-548v hsa-mir-550a-1 hsa-mir-563
hsa-mir-568 hsa-mir-5684 hsa-mir-5692c-2 hsa-mir-5696 hsa-mir-581 hsa-mir-600 hsa-mir-604 hsa-mir-6073 hsa-mir-6083 hsa-mir-6090 hsa-mir-6129 hsa-mir-6132 hsa-mir-621 hsa-mir-625 hsa-mir-630 hsa-mir-634 hsa-mir-640 hsa-mir-6511a-1 hsa-mir-6511a-2 hsa-mir-6511b-1 hsa-mir-6529 hsa-mir-659 hsa-mir-660 hsa-mir-663a hsa-mir-670
hsa-mir-6716 hsa-mir-6719 hsa-mir-6721 hsa-mir-6724-2 hsa-mir-6724-3 hsa-mir-6724-4 hsa-mir-6736 hsa-mir-6740 hsa-mir-6751 hsa-mir-6764 hsa-mir-6770-1 hsa-mir-6770-2 hsa-mir-6770-3 hsa-mir-6778 hsa-mir-6784 hsa-mir-6794 hsa-mir-6798 hsa-mir-6810 hsa-mir-6842 hsa-mir-6859-2 hsa-mir-6880 hsa-mir-6883 hsa-mir-6892 hsa-mir-6894 hsa-mir-6895
hsa-mir-7-2 hsa-mir-7106 hsa-mir-7112 hsa-mir-7703 hsa-mir-7844 hsa-mir-7845 hsa-mir-8075 hsa-mir-8076 hsa-mir-8078 hsa-mir-8089 hsa-mir-92a-1 hsa-mir-933 hsa-mir-938 hsa-mir-9899 hsa-mir-9903

Level 2: binding at a promoter supported by high-throughput data (334):
hsa-mir-6079, hsa-mir-1178, hsa-mir-571, hsa-mir-5088, hsa-mir-3609, hsa-mir-6859-3, hsa-mir-6749, hsa-mir-6879, hsa-mir-499a, hsa-mir-4452, hsa-mir-4448, hsa-mir-6876, hsa-mir-6868, hsa-mir-597, hsa-mir-181a-1, hsa-mir-6746, hsa-mir-6877, hsa-mir-6862-1, hsa-mir-130b, hsa-mir-4666a, hsa-mir-1276, hsa-mir-4723, hsa-mir-4633, hsa-mir-5582, hsa-mir-4467,
hsa-mir-4482, hsa-mir-943, hsa-mir-4315-1, hsa-mir-3657, hsa-mir-6830, hsa-mir-548k, hsa-mir-550a-2, hsa-mir-637, hsa-mir-2909, hsa-mir-7161, hsa-mir-6862-2, hsa-mir-5192, hsa-mir-3916, hsa-mir-4687, hsa-mir-185, hsa-mir-5003, hsa-mir-107, hsa-mir-4499, hsa-mir-648, hsa-mir-4695, hsa-mir-4470, hsa-mir-609, hsa-mir-6801, hsa-mir-4525, hsa-mir-4523,
hsa-mir-3164, hsa-mir-7851, hsa-let-7a-1, hsa-mir-93, hsa-mir-3179-1, hsa-mir-7110, hsa-mir-1291, hsa-mir-877, hsa-mir-3137, hsa-mir-3936, hsa-mir-4503, hsa-mir-4312, hsa-mir-579, hsa-mir-6791, hsa-mir-6727, hsa-mir-942, hsa-mir-2467, hsa-mir-4782, hsa-mir-3160-1, hsa-mir-6793, hsa-mir-2110, hsa-mir-4771-2, hsa-mir-548l, hsa-mir-30a, hsa-mir-4441,
hsa-mir-6803, hsa-mir-3680-1, hsa-mir-4744, hsa-mir-4685, hsa-mir-7976, hsa-mir-3115, hsa-mir-128-1, hsa-mir-3652, hsa-mir-3655, hsa-mir-6806, hsa-mir-6750, hsa-mir-2355, hsa-mir-3162, hsa-mir-5706, hsa-mir-4665, hsa-mir-6878, hsa-mir-1254-1, hsa-mir-3146, hsa-mir-27b, hsa-mir-6851, hsa-mir-4720, hsa-mir-1537, hsa-mir-3940, hsa-mir-4422, hsa-mir-29c,
hsa-mir-6812, hsa-mir-6837, hsa-mir-628, hsa-mir-1285-1, hsa-mir-5006, hsa-mir-1273d, hsa-mir-30c-2, hsa-mir-8072, hsa-mir-6783, hsa-mir-25, hsa-mir-548d-1, hsa-mir-4795, hsa-mir-555, hsa-mir-301a, hsa-mir-556, hsa-mir-6515, hsa-mir-6762, hsa-mir-4424, hsa-mir-4434, hsa-mir-3941, hsa-mir-4258, hsa-mir-103a-2, hsa-mir-6075, hsa-mir-1539, hsa-mir-6819,
hsa-mir-1233-2, hsa-mir-1825, hsa-mir-1290, hsa-mir-6785, hsa-mir-6514, hsa-mir-567, hsa-mir-4777, hsa-mir-5688, hsa-mir-4440, hsa-mir-4655, hsa-mir-6802, hsa-mir-1322, hsa-mir-548j, hsa-mir-544b, hsa-mir-4786, hsa-mir-4755, hsa-mir-1302-11, hsa-let-7d, hsa-mir-4729, hsa-mir-1233-1, hsa-mir-3653, hsa-mir-4999, hsa-mir-3662, hsa-mir-29b-2, hsa-mir-3659,
hsa-mir-548o-2, hsa-mir-638, hsa-mir-3179-4, hsa-mir-7150, hsa-mir-8077, hsa-mir-6125, hsa-mir-7706, hsa-mir-664a, hsa-mir-3153, hsa-mir-4691, hsa-mir-548s, hsa-mir-4745, hsa-mir-6070, hsa-mir-454, hsa-mir-4753, hsa-mir-103a-1, hsa-mir-562, hsa-mir-181b-1, hsa-mir-548ar, hsa-mir-151a, hsa-mir-340, hsa-mir-4800, hsa-mir-4485, hsa-mir-558, hsa-mir-24-1,
hsa-mir-3198-1, hsa-mir-4706, hsa-mir-32, hsa-mir-6820, hsa-mir-4700, hsa-mir-601, hsa-mir-1226, hsa-mir-3155a, hsa-mir-5089, hsa-mir-3158-1, hsa-mir-101-2, hsa-mir-6769a, hsa-mir-3173, hsa-mir-548bb, hsa-mir-6836, hsa-mir-4257, hsa-mir-5687, hsa-mir-548aw, hsa-mir-1244-1, hsa-mir-2276, hsa-mir-4663, hsa-mir-5001, hsa-mir-106b, hsa-mir-301b, hsa-mir-5690,
hsa-mir-550a-3, hsa-mir-6855, hsa-mir-6859-1, hsa-mir-6753, hsa-mir-4654, hsa-mir-6822, hsa-mir-4748, hsa-mir-4651, hsa-mir-4504, hsa-mir-6869, hsa-mir-6508, hsa-mir-4436b-1, hsa-mir-641, hsa-mir-5585, hsa-mir-6766, hsa-mir-6737, hsa-mir-5581, hsa-mir-553, hsa-mir-4676, hsa-mir-4517, hsa-mir-6871, hsa-mir-1343, hsa-mir-6729, hsa-mir-922, hsa-mir-744,
hsa-mir-4295, hsa-mir-378g, hsa-mir-576, hsa-mir-3121, hsa-mir-559, hsa-mir-3658, hsa-mir-6513, hsa-mir-6888, hsa-mir-2278, hsa-mir-6884, hsa-mir-6081, hsa-mir-22, hsa-mir-3116-1, hsa-mir-3165, hsa-mir-6854, hsa-mir-6856, hsa-mir-4479, hsa-mir-769, hsa-mir-5194, hsa-mir-8064, hsa-mir-6825, hsa-mir-7856, hsa-mir-6804, hsa-mir-4498, hsa-mir-1913,
hsa-mir-647, hsa-mir-548e, hsa-mir-3128, hsa-mir-3133, hsa-mir-378j, hsa-mir-644a, hsa-mir-7113, hsa-mir-6767, hsa-mir-7-1, hsa-mir-1266, hsa-mir-6861, hsa-mir-658, hsa-mir-1914, hsa-mir-548a-3, hsa-mir-4733, hsa-mir-4326, hsa-mir-3651, hsa-mir-623, hsa-mir-4709, hsa-mir-6844, hsa-mir-548ac, hsa-mir-583, hsa-mir-6833, hsa-mir-4534, hsa-mir-5187,
hsa-mir-4315-2, hsa-mir-1238, hsa-mir-4449, hsa-mir-6864, hsa-mir-3654, hsa-mir-3181, hsa-mir-6838, hsa-mir-590, hsa-mir-6741, hsa-mir-632, hsa-mir-8086, hsa-mir-624, hsa-mir-6874, hsa-mir-627, hsa-mir-6865, hsa-mir-3973, hsa-mir-4796, hsa-mir-339, hsa-mir-6505, hsa-mir-3618, hsa-mir-3163, hsa-mir-6084, hsa-mir-6754, hsa-mir-3150a, hsa-mir-5090,
hsa-mir-635, hsa-mir-1306, hsa-let-7f-1, hsa-mir-320b-2, hsa-mir-6839, hsa-mir-643, hsa-mir-580, hsa-mir-4423, hsa-mir-148b, hsa-mir-6133, hsa-mir-6799, hsa-mir-761, hsa-mir-671, hsa-mir-4644, hsa-mir-4320, hsa-mir-6826, hsa-mir-6818, hsa-mir-6738, hsa-mir-4690, hsa-mir-6745, hsa-mir-3656, hsa-mir-3611, hsa-mir-6821, hsa-mir-5000, hsa-mir-591,
hsa-mir-23b, hsa-mir-593, hsa-mir-6817, hsa-mir-589, hsa-mir-6512, hsa-mir-629, hsa-mir-345, hsa-mir-4639, hsa-mir-6786
